Organism: Homo sapiens
Source: Harmonizome dataset Pathway Commons Protein-Protein Interactions
Set type: interacting protein
Association: protein-protein associations from low-throughput or high-throughput protein-protein interaction data
Measurement: association by data aggregation

Genes (76):
A2M, AGAP2, APH1A, APH1B, CASP2, CASP3, CASP6, CDC42, CHUK, CRK, CRKL, CRYAB, CYCS, DNAJA3, DNAL4, DNM1, DNM2, DNM3, DYNLT1, EHD4, EPB41L1, FRS2, FRS3, FURIN, GAB1,
GAB2, GRB2, IKBKB, IKBKG, IRS1, IRS2, KIDINS220, MAGED1, MAPK1, MAPK10, MAPK3, MAPK8, MAPK9, MMP7, MYD88, NCSTN, NFKB1, NFKBIA, NGFR, NTRK1, PCSK5, PCSK6, PIK3CA, PIK3R1, PLCG1,
PLG, PRDM4, PSEN2, PSENEN, PTPN11, RAC1, RAP1A, RAPGEF1, RASA1, RASGRF1, RELA, RHOA, RHOB, RHOC, RHOG, RIT1, RIT2, ROR1, SHC1, SHC2, SHC3, SMPD2, SORCS3, SORT1, SOS1,
STAT3

Set: NGF
nerve growth factor (beta polypeptide). This gene is a member of the NGF-beta family and encodes a secreted protein which homodimerizes and is incorporated into a larger complex. This protein has nerve growth stimulating activity and the complex is involved in the regulation of growth and the differentiation of sympathetic and certain sensory neurons. Mutations in this gene have been associated with hereditary sensory and autonomic neuropathy, type 5 (HSAN5), and dysregulation of this gene's expression is associated with allergic rhinitis. [provided by RefSeq, Jul 2008] (NCBI Entrez Gene Database, 4803)
Link: http://www.ncbi.nlm.nih.gov/gene/4803
